Organism: Mus musculus
Source: SMPDB, Enrichment Map gene sets
Note: members projected from human orthologs

Genes (8):
- Prkcb (protein kinase C, beta)
- Gnaq (guanine nucleotide binding protein, alpha q polypeptide)
- Gng2 (guanine nucleotide binding protein (G protein), gamma 2)
- Nfkb1 (nuclear factor of kappa light polypeptide gene enhancer in B cells 1, p105)
- Itpr1 (inositol 1,4,5-trisphosphate receptor 1)
- Hrh1 (histamine receptor H1)
- Gnb1 (guanine nucleotide binding protein (G protein), beta 1)
- Plcb1 (phospholipase C, beta 1)

Pathway: Chlorcyclizine H1-Antihistamine Action
Identifier: SMP0058931
